Organism: Homo sapiens
Source: Harmonizome dataset CTD Gene-Disease Associations
Set type: disease
Association: gene-disease associations by manual literature curation
Measurement: association by literature curation

Genes (349):
CHUK, CACNA1C, FGFR2, GPC6, IRF6, HAPLN1, TBX3, COL11A2, SALL1, HOXD12, HOXA11, MIR17HG, TP63, HOXD11, TGFB2, HOXD13, BAX, CASP3, RELA, NFKB1, BCL2, CAT, CCND1, MAPK1, FOS,
STAT3, FAS, BCL2L1, TNF, MAPK3, DDIT3, CASP9, IL1B, TNFRSF11B, JUN, HSPA8, SOD2, IL6, PARP1, CASP8, TP53, HSPB1, NOS2, NRP1, COL1A2, MYC, IGFBP3, IL2, ABCB1, SRC,
IGF1, ESR1, IFNG, GDF10, CCND3, AFP, GSR, CDKN1B, MAPK8, NFKBIA, MAOA, CYP3A4, CDH1, COL1A1, CYP26A1, CTSB, CXCL10, IGF1R, CCNA2, CYP2B6, PCNA, NR1I3, ACTG2, MAPK14, CTSL,
PTGS2, GPX1, XRCC5, G6PC1, AKT1, FSHB, RPSA, PPP3CA, CDKN1A, NCALD, PTEN, GPX2, GJA1, CLU, TKT, CCL2, CCNG1, GH1, TANK, CEBPB, ASS1, RRM2, ALDH1A1, ODC1, TAT,
AKT2, MDM2, EDNRB, EFNB1, ABCG2, HSP90B1, RB1, GATA3, VEGFA, GSTM1, MARCKS, F3, CCNE1, IL10, GSTP1, ZNF518A, BTG2, NR1I2, VLDLR, ANXA3, UNG, EPHX1, IGFBP2, MMP3, FN1,
HMOX1, TNFRSF10B, HOXA1, ANGPT2, SLC10A1, MSMO1, NAMPT, UBE2C, EPB41L3, SOX17, CREB1, THRA, CDKN1C, TOB1, DEPDC7, GRIA2, SHH, EGFR, PPARG, IL4, GSK3B, CTNNB1, RARG, SLC2A2, AR,
MAGED1, MAP2K1, MKI67, CCN2, NUCLEOLIN, NR2F2, COL2A1, GABRB3, IL18, BAD, CALR, BNIP3, GADD45A, PHLDA3, GLUL, CHRNA4, BIK, S100A8, NR3C1, XDH, VIM, ITGB1, EPO, APAF1, WNT5A,
ALCAM, EGR3, TFRC, EOMES, MAFB, ADM, KRT18, VCL, CCNB1, VCAM1, PER1, BCL2L11, MAP2K2, DUSP1, CFLAR, SOD1, IRS1, GATA4, IGF2, KRT8, RGS4, CYCS, MYB, FASLG, GPX3,
PDIA4, LHB, CAP2, HSPA1B, KLF13, BAK1, ME1, NME1, ICAM1, EIF4EBP1, LGR4, CYP17A1, RXRG, EGR1, SNCA, CYP2E1, SLC22A7, DNMT3B, PRL, KITLG, FNDC3B, CCND2, ERBB2, TMEM69, ITGA1,
SGCE, HMGCS1, GSTM3, MGMT, TFDP2, PER2, RBP1, GPT, MPO, ECH1, PKP2, NFYB, CD38, CX3CL1, DAPK3, GRINA, ALB, RECK, UGT1A1, OLFM1, SQSTM1, CYP1A1, BDNF, HDAC3, NQO1,
ALDH2, SOAT1, ST13, AK3, TGFB3, CDC25B, PGR, ZEB2, DSP, TGFB1, FADS2, POMC, TSHB, HMGB2, NEDD4, DCT, FOXO1, ARHGDIB, NR4A1, CBLN1, ACHE, CDK5, STAT5B, MT2A, CYP19A1,
CITED2, HSPD1, ITPR1, GLDC, RAD51C, WFDC2, LDLR, HSPE1, CDH2, PRKCA, INSR, PKNOX2, HAND2, EIF4A1, IDI1, HDGFL3, MBP, GFRA1, INHBA, PRLR, HSD3B1, TUBB2B, ADCYAP1, ZBTB16, BMP4,
TUBA4A, JUNB, PRPF18, TOP2A, H2AX, RBBP4, ABCC3, RARB, GUCY1B1, SRM, CREBBP, POLA1, PIK3R1, FGF2, PAM, FOXA2, PDGFRB, CRABP2, HBEGF, RTN4RL1, MCL1, HSPH1, LCK, S100P, TNFSF9,
GEM, RUNX2, TNFSF11, KIDINS220, BATF3, TEK, XIAP, CHDH, NFIA, NAP1L1, MFGE8, CDC20, MLF1, MET, STAR, SPRR1B, CABYR, MLLT10, RFC3, SERPINE2, IFNGR1, PBX3, EPHX2, RARA

Set: Limb Deformities, Congenital
Link: http://ctdbase.org/detail.go?type=disease&acc=MESH:D017880
